regulation of posttranscriptional gene silencing
Homo sapiens, Harmonizome dataset GO Biological Process Annotations

Any process that modulates the frequency, rate or extent of the inactivation of gene expression by a posttranscriptional mechanism. (Gene Ontology, GO_0060147)

Link: http://amigo.geneontology.org/amigo/term/GO:0060147
Set type: biological process
Association: gene-biological process associations from curated gene annotations
Measurement: association by literature curation

Genes (13):
ADAR, AJUBA, BCDIN3D, DND1, LIMD1, LIN28A, POU5F1, TERT, TGFB1, TNRC6C, TRIM71, WTIP, XPO5
